# Gangrene

Organism: Homo sapiens
Source: Human Phenotype Ontology gene annotations

A serious and potentially life-threatening condition that arises when a considerable mass of body tissue dies (necrosis).

Genes with this phenotype in their diseases (46):
- P4HA2 (prolyl 4-hydroxylase subunit alpha 2): Giant cell arteritis (ORPHA:397, occasional)
- KLRC4 (killer cell lectin like receptor C4): Behçet disease (ORPHA:117, occasional)
- CTLA4 (cytotoxic T-lymphocyte associated protein 4): Sézary syndrome (ORPHA:3162, occasional); Granulomatosis with polyangiitis (ORPHA:900, occasional)
- STAT4 (signal transducer and activator of transcription 4): Behçet disease (ORPHA:117, occasional)
- PROC (protein C, inactivator of coagulation factors Va and VIIIa): Severe hereditary thrombophilia due to congenital protein C deficiency (ORPHA:745, occasional)
- FAS (Fas cell surface death receptor): Behçet disease (ORPHA:117, occasional)
- IL12A-AS1 (IL12A antisense RNA 1): Behçet disease (ORPHA:117, occasional)
- ABCC6 (ATP binding cassette subfamily C member 6): Generalized arterial calcification of infancy (ORPHA:51608, very rare)
- FIP1L1 (factor interacting with PAPOLA and CPSF1): Acute promyelocytic leukemia (ORPHA:520, very rare)
- PML (PML nuclear body scaffold): Acute promyelocytic leukemia (ORPHA:520, very rare)
- NUMA1 (nuclear mitotic apparatus protein 1): Acute promyelocytic leukemia (ORPHA:520, very rare)
- IL23R (interleukin 23 receptor): Behçet disease (ORPHA:117, occasional)
- STAT3 (signal transducer and activator of transcription 3): Acute promyelocytic leukemia (ORPHA:520, very rare)
- RARA (retinoic acid receptor alpha): Acute promyelocytic leukemia (ORPHA:520, very rare)
- ENPP1 (ectonucleotide pyrophosphatase/phosphodiesterase 1): Generalized arterial calcification of infancy (ORPHA:51608, very rare)
- AGXT (alanine--glyoxylate aminotransferase): primary hyperoxaluria type 1 (OMIM:259900)
- MLX (MAX dimerization protein MLX): Takayasu arteritis (ORPHA:3287, frequent)
- KIF11 (kinesin family member 11): Microcephaly-chorioretinopathy-lymphedema syndrome (ORPHA:2526, occasional)
- UBAC2 (UBA domain containing 2): Behçet disease (ORPHA:117, occasional)
- HLA-DRB1 (major histocompatibility complex, class II, DR beta 1): Giant cell arteritis (ORPHA:397, occasional)
- ZBTB16 (zinc finger and BTB domain containing 16): Acute promyelocytic leukemia (ORPHA:520, very rare)
- BCOR (BCL6 corepressor): Acute promyelocytic leukemia (ORPHA:520, very rare)
- PROS1 (protein S): Severe hereditary thrombophilia due to congenital protein S deficiency (ORPHA:743, occasional)
- STAT5B (signal transducer and activator of transcription 5B): Acute promyelocytic leukemia (ORPHA:520, very rare)
- TBL1XR1 (TBL1X/Y related 1): Acute promyelocytic leukemia (ORPHA:520, very rare)
- NPM1 (nucleophosmin 1): Acute promyelocytic leukemia (ORPHA:520, very rare)
- IRF2BP2 (interferon regulatory factor 2 binding protein 2): Acute promyelocytic leukemia (ORPHA:520, very rare)
- CD28 (CD28 molecule): Sézary syndrome (ORPHA:3162, occasional)
- TNFRSF1B (TNF receptor superfamily member 1B): Sézary syndrome (ORPHA:3162, occasional)
- IL12A (interleukin 12A): Behçet disease (ORPHA:117, occasional)
- MEFV (MEFV innate immunity regulator, pyrin): Behçet disease (ORPHA:117, occasional)
- ERAP1 (endoplasmic reticulum aminopeptidase 1): Behçet disease (ORPHA:117, occasional)
- HLA-B (major histocompatibility complex, class I, B): Giant cell arteritis (ORPHA:397, occasional); Takayasu arteritis (ORPHA:3287, frequent); Behçet disease (ORPHA:117, occasional)
- PRTN3 (proteinase 3): Granulomatosis with polyangiitis (ORPHA:900, occasional)
- CAT (catalase): Acatalasemia (ORPHA:926, occasional)
- PRKAR1A (protein kinase cAMP-dependent type I regulatory subunit alpha): Acute promyelocytic leukemia (ORPHA:520, very rare)
- CCR1 (C-C motif chemokine receptor 1): Behçet disease (ORPHA:117, occasional)
- C4A (complement C4A (Chido/Rodgers blood group)): Behçet disease (ORPHA:117, occasional)
- NABP1 (nucleic acid binding protein 1): Acute promyelocytic leukemia (ORPHA:520, very rare)
- TLR4 (toll like receptor 4): Behçet disease (ORPHA:117, occasional)
- IL10 (interleukin 10): Behçet disease (ORPHA:117, occasional)
- HLA-DPA1 (major histocompatibility complex, class II, DP alpha 1): Granulomatosis with polyangiitis (ORPHA:900, occasional)
- PTPN22 (protein tyrosine phosphatase non-receptor type 22): Giant cell arteritis (ORPHA:397, occasional); Granulomatosis with polyangiitis (ORPHA:900, occasional)
- HLA-DPB1 (major histocompatibility complex, class II, DP beta 1): Granulomatosis with polyangiitis (ORPHA:900, occasional)
- IFNGR1 (interferon gamma receptor 1): Behçet disease (ORPHA:117, occasional)
- IL12B (interleukin 12B): Takayasu arteritis (ORPHA:3287, frequent)

Identifier: HP:0100758
Synonyms: Death of body tissue due to lack of blood flow or infection
Parent terms: is a Constitutional symptom
